Organism: Canis lupus familiaris
Source: Gene Ontology annotations
Aspect: biological process
Evidence codes: IEA electronic annotation

Genes annotated directly (1):
- PKD2 (polycystin 2, transient receptor potential cation channel): involved in, IEA

GO term: renal artery morphogenesis
The process in which the anatomical structure of a renal artery is generated and organized. Renal arteries supply the kidneys with blood.
Identifier: GO:0061441
Parent terms: is a artery morphogenesis; part of kidney vasculature morphogenesis
